Amino acid transport across the plasma membrane
Homo sapiens, miEAA, miRPathDB Reactome mature

microRNAs (9):
- hsa-miR-1260b
- hsa-miR-16-5p
- hsa-miR-4515
- hsa-miR-4639-5p
- hsa-miR-493-3p
- hsa-miR-5693
- hsa-miR-598-3p
- hsa-miR-6746-3p
- hsa-miR-6821-5p
